tRNA (guanosine(34)-2'-O-ribose)-methyltransferase activity
Danio rerio, Gene Ontology annotations

Catalysis of the reaction: guanosine(34) in tRNA + S-adenosyl-L-methionine = 2'-O-methylguanosine(34) in tRNA + H+ + S-adenosyl-L-homocysteine.

Identifier: GO:0106340
Synonyms: tRNA (guanosine(34)-2'-O)-methyltransferase activity
Parent terms: is a tRNA (guanine) methyltransferase activity
Aspect: molecular function
Evidence codes: IBA biological aspect of ancestor

Genes annotated directly (1):
- ftsj1 (FtsJ RNA 2'-O-methyltransferase 1): enables, IBA
